Disease: Worth syndrome
Species: Homo sapiens
Database: Alliance of Genome Resources disease annotations
Description: A hyperostosis that has material basis in a mutation in the LRP5 gene which results in increased bone density and bony structures located in palate.
Identifier: DOID:0080037
Synonyms: autosomal dominant endosteal hyperostosis; autosomal dominant osteosclerosis; autosomal dominant osteosclerosis, Worth type; autosomal dominant osteosclerosis, Worth type with torus palatinus; benign form of Worth hyperostosis corticalis generalisata with torus platinus; benign hyperostosis corticalis generalisata
Parent terms: is a autosomal dominant disease; is a osteopetrosis; is a hyperostosis; is a syndrome; is a osteosclerosis; is a Craniofacial Abnormalities
Evidence codes: IAGP association of genotype and phenotype

Associated genes (1):
- LRP5 (LDL receptor related protein 5): implicated, IAGP
